Organism: Homo sapiens
Source: miEAA, TAM TissueSpecific precursor

microRNAs (6):
hsa-mir-494 hsa-mir-369 hsa-mir-134 hsa-mir-370 hsa-mir-485 hsa-mir-409

microRNA set: Adrenal
